Organism: Homo sapiens
Source: Probes & Drugs

Targets (24):
- ALDH1A1 (aldehyde dehydrogenase 1 family member A1): biochemical pActivity 5.0
- BLM (BLM RecQ like helicase): biochemical pActivity 4.45
- CACNA1C (calcium voltage-gated channel subunit alpha1 C): cellular pActivity 7.0
- CACNA1G (calcium voltage-gated channel subunit alpha1 G): antagonist; biochemical pActivity 5.4
- CACNA1H (calcium voltage-gated channel subunit alpha1 H): antagonist; biochemical pActivity 6.5
- CACNA1I (calcium voltage-gated channel subunit alpha1 I): antagonist; biochemical pActivity 6.0
- CNR1 (cannabinoid receptor 1): partial agonist; biochemical pActivity 6.65; cellular pActivity 7.14
- CNR2 (cannabinoid receptor 2): partial agonist; biochemical pActivity 6.05; cellular pActivity 6.78
- FAAH (fatty acid amide hydrolase): biochemical pActivity 5.43
- FABP5 (fatty acid binding protein 5): biochemical pActivity 7.0
- FFP: biochemical pActivity 4.35
- FTL (ferritin light chain): biochemical pActivity 4.55
- GLRA1 (glycine receptor alpha 1): potentiator
- GPR18 (G protein-coupled receptor 18): agonist; biochemical pActivity 5.42
- GPR55 (G protein-coupled receptor 55): agonist; biochemical pActivity 7.74
- KCNA2 (potassium voltage-gated channel subfamily A member 2): blocker; biochemical pActivity 5.6
- KCNK2 (potassium two pore domain channel subfamily K member 2): cellular pActivity 6.0
- KCNK3 (potassium two pore domain channel subfamily K member 3): blocker, inhibitor; biochemical pActivity 5.88; cellular pActivity 5.52
- KCNK9 (potassium two pore domain channel subfamily K member 9): inhibitor
- KMT2A (lysine methyltransferase 2A): biochemical pActivity 4.55
- MEN1 (menin 1): biochemical pActivity 4.55
- TRPM8 (transient receptor potential cation channel subfamily M member 8): blocker
- TRPV1 (transient receptor potential cation channel subfamily V member 1): activator, agonist; biochemical pActivity 5.45; cellular pActivity 6.31
- TRPV2 (transient receptor potential cation channel subfamily V member 2): cellular pActivity 5.54

Compound: ANANDAMIDE
